Organism: Aspergillus nidulans FGSC A4
Source: Gene Ontology annotations
Aspect: molecular function
Evidence codes: IBA biological aspect of ancestor; IEA electronic annotation

Genes annotated directly (1):
- ANIA_02139 (DNA 5'-adenosine monophosphate hydrolase): enables, IBA

Genes annotated directly: enables, IEA (7):
- ANIA_00126 (mismatch repair ATPase MLH1)
- ANIA_10621 (mismatch repair ATPase MSH2)
- msh3 (mismatch repair protein MSH3)
- ANIA_01564 (putative DNA mismatch repair protein)
- ANIA_06316 (ATP-binding mismatch repair protein PMS1)
- ANIA_01708 (mismatch repair ATPase MSH6)
- ANIA_01479 (mismatch repair ATPase MSH1)

Further genes annotated to more specific terms (1):
ANIA_00604

GO term: mismatched DNA binding
Binding to a double-stranded DNA region containing one or more mismatches.
Identifier: GO:0030983
Synonyms: mispair binding; mispaired DNA binding
Parent terms: is a double-stranded DNA binding
Child terms with annotated genes: DNA insertion or deletion binding (3); guanine/thymine mispair binding (1)
